Organism: Homo sapiens
Source: GTRD 20.06 (part 1 of 7)
Method: at least one ChIP-seq meta-cluster of the factor in the promoter, -1000 to +100 bp from the transcription start site

Bound genes (19136):
A1BG, A1BG-AS1, A2M, A2M-AS1, AAAS, AACS, AADAT, AAGAB, AAK1, AAMDC, AAMP, AANAT, AAR2, AARS2, AARSD1, AASDH, AASS, AATBC, ABAT, ABCA11P, ABCA12, ABCA15P, ABCA2, ABCA4, ABCA5,
ABCA7, ABCB1, ABCB10, ABCB4, ABCB6, ABCB8, ABCB9, ABCC10, ABCC11, ABCC13, ABCC2, ABCC3, ABCC4, ABCC5, ABCC5-AS1, ABCC8, ABCC9, ABCD1, ABCD3, ABCD4, ABCE1, ABCF1, ABCF2, ABCF3, ABCG1,
ABCG2, ABCG4, ABHD1, ABHD10, ABHD11, ABHD12, ABHD12B, ABHD13, ABHD14A, ABHD14A-ACY1, ABHD14B, ABHD15, ABHD16A, ABHD17A, ABHD17B, ABHD17C, ABHD18, ABHD2, ABHD3, ABHD5, ABHD6, ABHD8, ABI2, ABITRAM, ABL1,
ABL2, ABLIM1, ABLIM2, ABLIM3, ABO, ABR, ABRACL, ABRAXAS1, ABRAXAS2, ABT1, ABTB1, ABTB2, ABTB3, AC000035.1, AC000403.1, AC002094.4, AC002101.1, AC002310.4, AC002368.1, AC002398.2, AC002456.1, AC002470.1, AC002551.1, AC003087.1, AC003102.1,
AC003681.1, AC003965.2, AC003982.1, AC003986.1, AC003986.2, AC003988.1, AC003991.1, AC004053.1, AC004156.1, AC004160.1, AC004233.2, AC004233.3, AC004241.4, AC004263.1, AC004466.2, AC004477.2, AC004494.1, AC004522.3, AC004528.2, AC004637.1, AC004706.1, AC004771.3, AC004771.4, AC004803.1, AC004825.2,
AC004839.2, AC004895.1, AC004946.2, AC005005.3, AC005013.1, AC005096.1, AC005162.2, AC005224.1, AC005225.2, AC005229.4, AC005253.1, AC005256.1, AC005280.1, AC005288.1, AC005324.5, AC005329.2, AC005332.1, AC005332.4, AC005342.1, AC005391.1, AC005394.1, AC005486.1, AC005519.1, AC005520.5, AC005523.1,
AC005537.1, AC005544.1, AC005597.1, AC005606.2, AC005614.1, AC005618.1, AC005625.1, AC005740.4, AC005746.2, AC005759.1, AC005785.1, AC005786.2, AC005789.1, AC005828.4, AC005837.4, AC005863.1, AC005906.2, AC005920.1, AC005972.1, AC005972.3, AC006026.3, AC006111.2, AC006111.3, AC006115.1, AC006116.9,
AC006205.1, AC006357.1, AC006435.1, AC006449.6, AC006483.2, AC006504.7, AC006511.4, AC007216.2, AC007375.3, AC007405.3, AC007493.2, AC007563.2, AC007637.1, AC007638.1, AC007663.3, AC007663.4, AC007686.3, AC007834.1, AC007881.3, AC007950.2, AC007993.2, AC008060.2, AC008154.1, AC008403.3, AC008406.3,
AC008443.4, AC008507.2, AC008567.2, AC008572.1, AC008608.2, AC008622.2, AC008676.1, AC008686.1, AC008705.2, AC008734.2, AC008735.1, AC008735.2, AC008736.2, AC008738.1, AC008738.3, AC008738.5, AC008738.6, AC008750.5, AC008763.1, AC008764.6, AC008764.7, AC008875.1, AC008897.2, AC008957.3, AC008966.2,
AC009063.3, AC009065.1, AC009086.2, AC009088.2, AC009088.3, AC009093.2, AC009093.4, AC009097.4, AC009102.1, AC009102.2, AC009126.1, AC009133.4, AC009148.1, AC009159.2, AC009163.7, AC009262.1, AC009269.5, AC009271.1, AC009292.2, AC009309.1, AC009407.1, AC009495.3, AC009505.1, AC009522.1, AC009560.1,
AC009570.1, AC009652.1, AC009720.1, AC009779.5, AC009812.1, AC009961.1, AC010163.1, AC010198.1, AC010205.1, AC010223.1, AC010247.2, AC010271.2, AC010273.2, AC010307.3, AC010319.3, AC010327.5, AC010335.1, AC010336.1, AC010336.3, AC010463.3, AC010487.3, AC010504.1, AC010525.1, AC010536.3, AC010654.1,
AC010729.2, AC010735.2, AC010745.2, AC010745.4, AC010761.2, AC010761.4, AC010761.5, AC010761.6, AC010768.2, AC010768.4, AC010894.3, AC010913.1, AC010969.1, AC010973.2, AC010974.1, AC010976.1, AC010980.1, AC010997.2, AC010997.3, AC010997.5, AC011005.4, AC011374.1, AC011389.2, AC011410.1, AC011445.2,
AC011450.1, AC011455.1, AC011468.3, AC011468.5, AC011474.2, AC011479.3, AC011484.1, AC011495.3, AC011498.1, AC011498.2, AC011498.6, AC011500.3, AC011509.2, AC011601.1, AC011676.4, AC011731.1, AC011773.1, AC011815.1, AC011840.2, AC011840.3, AC011990.1, AC012103.1, AC012150.1, AC012213.2, AC012306.2,
AC012307.1, AC012313.7, AC012313.9, AC012358.3, AC012363.2, AC012368.1, AC012409.1, AC012409.4, AC012456.2, AC012462.2, AC012464.2, AC012485.1, AC012501.2, AC012508.2, AC012615.1, AC012676.1, AC012676.3, AC013394.1, AC013480.1, AC013565.3, AC013726.1, AC015468.3, AC015522.1, AC015722.2, AC015726.2,
AC015795.1, AC015802.1, AC015802.4, AC015802.5, AC015813.1, AC015849.2, AC015871.4, AC015878.2, AC015908.4, AC015912.3, AC015936.2, AC015967.1, AC015977.2, AC016027.1, AC016229.1, AC016257.1, AC016405.2, AC016586.1, AC016588.1, AC016700.3, AC016737.2, AC016773.1, AC016876.3, AC016877.3, AC017083.1,
AC017100.1, AC017104.1, AC017104.3, AC018521.4, AC018552.2, AC018648.1, AC018653.1, AC018653.3, AC018690.1, AC018730.1, AC018761.2, AC018766.1, AC018926.2, AC019103.1, AC019118.2, AC019131.1, AC019254.1, AC019257.2, AC019349.1, AC020558.1, AC020611.2, AC020656.2, AC020659.2, AC020765.2, AC020891.1,
AC020891.2, AC020905.1, AC020910.5, AC020922.4, AC020978.4, AC021016.2, AC021016.3, AC021188.1, AC021242.3, AC021491.1, AC021491.3, AC021534.1, AC021549.1, AC021594.2, AC021739.2, AC022007.1, AC022098.2, AC022098.4, AC022113.1, AC022146.2, AC022154.1, AC022182.1, AC022201.2, AC022364.1, AC022367.1,
AC022395.1, AC022509.4, AC022613.2, AC022784.3, AC022784.6, AC023051.1, AC023300.1, AC023403.1, AC023421.2, AC023481.1, AC023509.3, AC023669.1, AC023790.2, AC023794.5, AC023906.3, AC023983.1, AC024267.6, AC024575.1, AC024614.2, AC024909.1, AC025048.1, AC025183.3, AC025252.1, AC025257.1, AC025259.1,
AC025262.1, AC025280.1, AC025287.2, AC025437.5, AC025465.1, AC025576.2, AC025580.3, AC025754.1, AC025766.1, AC026191.1, AC026202.2, AC026202.3, AC026316.2, AC026316.3, AC026333.3, AC026355.3, AC026369.2, AC026458.2, AC026462.4, AC026469.1, AC026471.1, AC026471.3, AC026471.5, AC026495.1, AC026688.2,
AC026691.1, AC026726.1, AC026780.2, AC026785.3, AC026803.2, AC026950.2, AC027031.2, AC027045.2, AC027088.2, AC027237.4, AC027277.2, AC027287.2, AC027290.1, AC027307.1, AC027335.1, AC027449.1, AC027451.1, AC027601.3, AC027601.4, AC027644.3, AC027682.6, AC027763.2, AC027801.1, AC027801.3, AC032019.1,
AC034102.3, AC034102.6, AC034187.1, AC034198.2, AC034206.1, AC034223.1, AC034226.1, AC034234.1, AC040977.1, AC044839.3, AC048341.2, AC051619.6, AC051649.1, AC053503.4, AC053503.5, AC055717.2, AC061961.1, AC062015.1, AC064801.1, AC064805.1, AC064807.3, AC064836.3, AC067750.1, AC067751.1, AC067930.1,
AC068014.1, AC068134.2, AC068189.1, AC068196.1, AC068205.1, AC068385.1, AC068418.1, AC068473.5, AC068483.1, AC068580.1, AC068675.1, AC068724.1, AC068790.4, AC068790.6, AC068831.6, AC068987.2, AC069148.1, AC069185.1, AC069234.1, AC069234.4, AC069366.2, AC069503.1, AC072062.1, AC073050.1, AC073263.1,
AC073263.2, AC073283.2, AC073314.1, AC073389.1, AC073508.3, AC073578.2, AC073626.1, AC073842.1, AC073842.2, AC073878.2, AC073896.4, AC073957.1, AC074011.1, AC074032.1, AC074044.1, AC074099.1, AC074212.1, AC074257.1, AC074286.1, AC078777.1, AC078802.1, AC078846.1, AC078852.1, AC078880.1, AC078880.4,
AC078909.1, AC078929.1, AC079174.1, AC079305.1, AC079305.3, AC079313.2, AC079336.1, AC079384.1, AC079414.3, AC079447.1, AC079610.1, AC079760.1, AC079834.2, AC080013.5, AC080078.1, AC080129.1, AC080188.1, AC082651.4, AC083843.2, AC083880.1, AC084018.1, AC084018.2, AC084035.1, AC084082.1, AC084116.1,
AC084125.1, AC084125.4, AC084262.1, AC084398.2, AC084809.1, AC084819.1, AC084864.1, AC087235.2, AC087239.1, AC087289.2, AC087289.5, AC087311.2, AC087399.1, AC087521.3, AC087565.2, AC087588.2, AC087623.2, AC087623.3, AC087741.1, AC087749.2, AC087752.3, AC090115.1, AC090181.2, AC090229.1, AC090360.1,
AC090589.2, AC090607.5, AC090617.1, AC090617.3, AC090826.2, AC090844.2, AC090907.1, AC090970.2, AC091045.1, AC091062.1, AC091133.3, AC091173.1, AC091180.5, AC091212.1, AC091271.1, AC091544.7, AC091564.2, AC091564.5, AC091564.6, AC091588.1, AC091849.2, AC091946.1, AC091962.1, AC091965.1, AC092119.2,
AC092138.2, AC092142.2, AC092143.2, AC092354.1, AC092431.1, AC092468.1, AC092574.2, AC092673.1, AC092675.1, AC092675.2, AC092807.3, AC092811.1, AC092920.1, AC092944.1, AC092966.1, AC093152.1, AC093248.1, AC093249.2, AC093424.1, AC093484.2, AC093503.1, AC093503.2, AC093512.1, AC093523.1, AC093620.1,
AC093627.7, AC093702.1, AC093732.1, AC093802.2, AC093904.1, AC093916.1, AC095057.2, AC096536.2, AC096649.1, AC096736.1, AC096920.1, AC097358.2, AC097359.3, AC097532.2, AC097639.1, AC098828.2, AC098850.2, AC098934.4, AC099343.2, AC099398.1, AC099508.1, AC099524.1, AC099684.3, AC099788.1, AC099811.5,
AC100778.3, AC100788.1, AC100791.1, AC100791.2, AC100791.3, AC100793.2, AC100793.4, AC100835.1, AC103719.1, AC103724.3, AC103808.2, AC103855.3, AC103925.1, AC103952.1, AC104116.1, AC104123.1, AC104187.1, AC104472.1, AC104506.1, AC104521.1, AC104532.2, AC104534.1, AC104564.2, AC104564.4, AC104623.1,
AC104640.1, AC104777.1, AC104984.1, AC104985.2, AC105094.1, AC105105.1, AC105137.2, AC105219.2, AC105275.1, AC105345.1, AC105390.1, AC105393.1, AC105398.1, AC105924.1, AC105935.1, AC105935.2, AC106028.2, AC106037.2, AC106037.3, AC106754.1, AC106789.1, AC106791.2, AC106799.1, AC106820.4, AC106864.1,
AC106873.1, AC106875.2, AC106892.1, AC106894.1, AC107072.1, AC107294.1, AC107884.2, AC107980.1, AC108002.1, AC108025.1, AC108134.2, AC108134.3, AC108136.1, AC108142.1, AC108462.1, AC108693.2, AC108704.1, AC108751.4, AC108863.2, AC109464.2, AC110285.2, AC110285.4, AC110285.5, AC110285.6, AC110597.1,
AC110769.2, AC111149.2, AC112219.2, AC112907.3, AC113133.1, AC113194.1, AC113361.1, AC113398.2, AC113608.2, AC113615.1, AC114271.1, AC114401.1, AC114730.1, AC114730.2, AC114803.1, AC114956.1, AC114956.3, AC115618.1, AC116021.1, AC116025.2, AC116036.2, AC116312.1, AC116351.2, AC117394.2, AC117498.1,
AC117944.1, AC118553.1, AC118658.1, AC118754.2, AC118755.1, AC118755.2, AC119427.1, AC119677.1, AC120024.1, AC120042.1, AC120114.2, AC120498.2, AC120498.8, AC121757.1, AC121761.2, AC121764.1, AC123595.2, AC124057.1, AC124067.1, AC124067.2, AC124067.4, AC124069.1, AC124276.1, AC125494.1, AC125603.1,
AC126696.1, AC126763.1, AC127002.2, AC127029.2, AC127496.2, AC127496.5, AC127522.1, AC127537.1, AC128687.2, AC128709.1, AC129492.2, AC129510.1, AC130343.2, AC130371.1, AC130371.2, AC130710.1, AC131210.1, AC131235.3, AC132217.1, AC132872.1, AC132872.2, AC132872.3, AC133550.3, AC133552.5, AC133919.1,
AC134043.2, AC134312.1, AC134312.4, AC134312.6, AC134349.1, AC134682.1, AC134772.1, AC135012.1, AC135048.2, AC135048.3, AC135050.3, AC135050.5, AC135178.4, AC135782.2, AC135782.3, AC136475.4, AC136698.1, AC137579.1, AC137590.2, AC137630.3, AC137936.1, AC138207.4, AC138466.1, AC139100.1, AC139149.1,
AC139530.1, AC139887.1, AC142472.1, AC144450.1, AC144831.1, AC145207.2, AC145207.7, AC145285.3, AC145423.2, AC145423.3, AC147067.1, AC147067.2, AC211433.2, AC211476.2, AC233701.1, AC239868.3, AC242426.2, AC242426.3, AC242988.1, AC243547.2, AC243571.2, AC243585.2, AC243773.1, AC243829.1, AC243830.2,
AC243960.1, AC244453.2, AC245014.1, AC245014.3, AC245041.2, AC245052.1, AC245187.2, AC245519.1, AC245884.1, AC245884.8, AC246785.3, AC253536.3, AC254629.1, AC254633.1, ACAA1, ACAA2, ACACA, ACACB, ACAD10, ACAD11, ACAD8, ACAD9, ACADM, ACADS, ACADSB,
ACADVL, ACAN, ACAP1, ACAP2, ACAP3, ACAT1, ACAT2, ACBD3, ACBD4, ACBD5, ACCS, ACD, ACE, ACER2, ACER3, ACHE, ACIN1, ACKR2, ACKR3, ACKR4, ACKR5, ACLY, ACO1, ACO2, ACOT11,
ACOT13, ACOT7, ACOT8, ACOT9, ACOX1, ACOX2, ACOX3, ACOXL, ACP1, ACP2, ACP3, ACP5, ACP6, ACP7, ACRBP, ACRV1, ACSF2, ACSF3, ACSL1, ACSL3, ACSL4, ACSL5, ACSL6, ACSL6-AS1, ACSM1,
ACSS1, ACSS2, ACSS3, ACTA1, ACTB, ACTG1, ACTG1P21, ACTG1P25, ACTG2, ACTL6A, ACTMAP, ACTN1, ACTN1-DT, ACTN2, ACTN3, ACTN4, ACTR10, ACTR1B, ACTR2, ACTR3, ACTR3C, ACTR5, ACTR6, ACTR8, ACTRT2,
ACVR1, ACVR1B, ACVR1C, ACVR2B, ACVRL1, ACY1, ACY3, ACYP1, ACYP2, AD000671.3, ADA, ADA2, ADAD2, ADAD2-AS1, ADAM10, ADAM11, ADAM12, ADAM15, ADAM17, ADAM19, ADAM22, ADAM23, ADAM28, ADAM29, ADAM32,
ADAM33, ADAM8, ADAM9, ADAMTS1, ADAMTS12, ADAMTS14, ADAMTS15, ADAMTS16, ADAMTS16-DT, ADAMTS17, ADAMTS18, ADAMTS19, ADAMTS2, ADAMTS20, ADAMTS3, ADAMTS5, ADAMTS6, ADAMTS7, ADAMTS7P4, ADAMTS9, ADAMTS9-AS2, ADAMTSL1, ADAMTSL2, ADAMTSL3, ADAMTSL4,
ADAMTSL5, ADAP1, ADAP2, ADAR, ADARB1, ADAT1, ADAT2, ADAT3, ADCK1, ADCK2, ADCK5, ADCY1, ADCY10, ADCY2, ADCY3, ADCY4, ADCY5, ADCY6, ADCY6-DT, ADCY7, ADCY9, ADCYAP1, ADCYAP1R1, ADD1, ADD2,
ADD3, ADD3-AS1, ADGB, ADGB-DT, ADGRA1, ADGRA2, ADGRA3, ADGRA3P1, ADGRB1, ADGRB2, ADGRB3, ADGRD1, ADGRE2, ADGRE3, ADGRE5, ADGRF3, ADGRF5, ADGRG1, ADGRG2, ADGRG3, ADGRG5, ADGRG6, ADGRG7, ADGRL1, ADGRL1-AS1,
ADGRL2, ADGRL3, ADGRV1, ADH1C, ADH5, ADHFE1, ADI1, ADIPOQ, ADIPOR1, ADIPOR2, ADIRF, ADISSP, ADK, ADM, ADM2, ADM5, ADNP, ADNP-AS1, ADNP2, ADO, ADORA1, ADORA2A, ADORA2B, ADPGK, ADPRHL1,
ADPRM, ADPRS, ADRA1A, ADRA1B, ADRA1D, ADRA2A, ADRB1, ADRM1, ADSL, ADSS1, ADSS2, ADTRP, AEBP1, AEBP2, AF067845.4, AF067845.5, AF111167.1, AF111169.2, AF127577.3, AF129075.2, AF129408.1, AF131215.2, AF213884.3, AFAP1, AFAP1L1,
AFAP1L2, AFDN, AFF1, AFF2, AFF3, AFF4, AFF4-DT, AFG1L, AFG2A, AFG3L1P, AFG3L2, AFMID, AFTPH, AGA, AGAP1, AGAP2, AGAP3, AGBL3, AGBL4, AGBL5, AGBL5-AS1, AGFG1, AGFG2, AGGF1, AGK,
AGK-DT, AGL, AGMO, AGO1, AGO2, AGO3, AGO4, AGPAT1, AGPAT2, AGPAT3, AGPAT4, AGPS, AGPS-DT, AGR2, AGRN, AGT, AGTPBP1, AGTR1, AGTRAP, AGXT, AHCY, AHCYL1, AHCYL2, AHI1, AHI1-DT,
AHNAK, AHNAK2, AHRR, AHSA1, AHSA2P, AIF1L, AIFM1, AIFM2, AIFM3, AIG1, AIM2, AIMP1, AIMP2, AIP, AIPL1, AIRIM, AJ003147.2, AJ006995.1, AJ009632.2, AJAP1, AJM1, AJUBA, AK1, AK2, AK3,
AK4, AK5, AK6, AK7, AK9, AKAP1, AKAP1-DT, AKAP10, AKAP11, AKAP12, AKAP13, AKAP17A, AKAP19, AKAP2, AKAP3, AKAP5, AKAP7, AKAP8, AKAP8L, AKAP9, AKIP1, AKIRIN1, AKIRIN2, AKNA, AKNAD1,
AKR1A1, AKR1B1, AKR1C2, AKR1C3, AKR1C4, AKR1D1, AKR7A2, AKT1, AKT1S1, AKT2, AKT3, AKTIP, AL008635.1, AL008718.2, AL008733.1, AL020994.1, AL020996.3, AL020997.2, AL021578.1, AL021920.1, AL022313.2, AL022313.4, AL022315.1, AL022322.1, AL022323.2,
AL022724.2, AL023693.1, AL023803.3, AL023806.1, AL023881.1, AL031123.2, AL031432.3, AL031587.2, AL031587.4, AL031595.2, AL031665.2, AL031670.1, AL031705.1, AL031767.1, AL031768.1, AL031848.1, AL031848.2, AL033528.2, AL034428.1, AL034548.1, AL035404.2, AL035420.3, AL035425.2, AL035427.1, AL035701.1,
AL049536.1, AL049569.1, AL049594.1, AL049597.2, AL049651.2, AL049780.2, AL049836.2, AL049840.4, AL049874.3, AL050403.2, AL080276.2, AL080317.1, AL109614.1, AL109945.1, AL117332.1, AL117335.1, AL117348.1, AL117379.1, AL118558.3, AL121578.3, AL121583.1, AL121672.1, AL121672.3, AL121761.1, AL121790.2,
AL121820.2, AL121829.2, AL121906.1, AL121929.1, AL121929.2, AL121985.1, AL121987.1, AL121988.1, AL121992.2, AL122023.1, AL132642.1, AL132711.1, AL132857.1, AL133240.1, AL133343.1, AL133346.1, AL133355.1, AL133387.1, AL133396.2, AL133520.1, AL135905.1, AL135910.1, AL135960.1, AL136131.3, AL136301.1,
AL136307.1, AL136309.4, AL136360.2, AL136376.1, AL136982.7, AL136985.1, AL136985.2, AL137009.1, AL137060.3, AL137071.1, AL137078.1, AL137796.1, AL137856.1, AL138686.1, AL138760.1, AL138762.1, AL138831.1, AL138831.2, AL138885.2, AL138895.1, AL138963.4, AL138966.2, AL138995.1, AL139035.1, AL139099.1,
AL139099.4, AL139124.1, AL139142.1, AL139241.1, AL139246.4, AL139246.5, AL139280.1, AL139288.1, AL139384.2, AL139412.1, AL139420.2, AL139424.1, AL139807.1, AL157373.2, AL157392.5, AL157400.5, AL157414.1, AL157414.2, AL157813.1, AL157888.1, AL158151.3, AL158152.2, AL158166.1, AL158211.3, AL158835.2,
AL158847.1, AL160006.1, AL160262.1, AL160271.2, AL160291.1, AL160313.1, AL160408.2, AL160411.1, AL161421.1, AL161638.2, AL161640.1, AL161668.1, AL161669.3, AL161729.1, AL161756.1, AL161772.1, AL161896.1, AL161937.1, AL162171.1, AL162231.2, AL162258.2, AL162311.3, AL162386.2, AL162595.2, AL163974.1,
AL353593.1, AL353699.1, AL353708.1, AL353708.3, AL353740.1, AL353771.1, AL353801.3, AL353803.2, AL353803.4, AL353803.5, AL354733.2, AL354824.1, AL354861.3, AL354892.1, AL354919.2, AL355001.2, AL355075.3, AL355075.4, AL355306.2, AL355526.1, AL355994.3, AL356019.1, AL356019.2, AL356055.1, AL356309.1,
AL356488.2, AL356740.1, AL356740.2, AL356740.3, AL356753.1, AL356859.1, AL357033.3, AL357127.1, AL357140.2, AL357314.1, AL357673.2, AL357833.1, AL358472.4, AL358473.1, AL358613.2, AL358781.1, AL358933.1, AL359081.1, AL359182.1, AL359232.1, AL359258.2, AL359317.1, AL359397.1, AL359532.1, AL359551.1,
AL359636.2, AL359643.2, AL359682.1, AL359694.2, AL359710.1, AL359711.2, AL359764.1, AL359878.1, AL359915.1, AL360012.1, AL360157.1, AL360181.1, AL360268.1, AL365295.1, AL365356.3, AL365436.2, AL390066.1, AL390294.1, AL390719.2, AL390760.1, AL390866.1, AL391069.3, AL391262.1, AL391421.1, AL392023.1,
AL392046.1, AL392172.1, AL442128.2, AL445223.1, AL445309.1, AL445471.2, AL445645.1, AL445685.1, AL449423.1, AL450263.1, AL450344.3, AL450468.2, AL450992.1, AL451042.1, AL451069.2, AL451085.1, AL512274.1, AL512598.1, AL512604.3, AL513211.1, AL513320.1, AL513327.1, AL583722.1, AL583722.2, AL583722.3,
AL583722.4, AL583852.1, AL589739.1, AL589935.1, AL590438.1, AL590560.2, AL590666.3, AL590714.1, AL590787.1, AL590867.1, AL591222.1, AL591845.1, AL591848.4, AL592071.1, AL592114.3, AL592166.1, AL592295.4, AL592424.1, AL592430.2, AL592431.1, AL592494.2, AL596087.3, AL596094.1, AL596244.1, AL596442.2,
AL603840.1, AL606970.1, AL627171.1, AL645608.1, AL645608.2, AL645608.5, AL645924.1, AL645939.4, AL645941.1, AL645941.3, AL663074.1, AL671710.1, AL683887.1, AL691403.2, AL691459.1, AL691482.3, AL731577.2, AL732314.6, AL772337.2, AL844908.2, AL928654.2, ALAD, ALAS1, ALCAM, ALDH18A1,
ALDH1A1, ALDH1A2, ALDH1A3, ALDH1A3-AS1, ALDH1B1, ALDH1L1, ALDH1L1-AS2, ALDH2, ALDH3A1, ALDH3A2, ALDH3B1, ALDH3B2, ALDH4A1, ALDH6A1, ALDH7A1, ALDOA, ALDOC, ALG1, ALG10, ALG10B, ALG11, ALG12, ALG13, ALG1L2, ALG1L9P,
ALG3, ALG5, ALG6, ALG8, ALG9, ALK, ALKAL1, ALKAL2, ALKBH3, ALKBH3-AS1, ALKBH4, ALKBH5, ALKBH6, ALKBH7, ALMS1, ALOX12, ALOX12B, ALOX15, ALOX5, ALOX5AP, ALOXE3, ALPG, ALPK1, ALPK2, ALPK2-AS1,
ALPL, ALPP, ALS2, ALS2CL, ALX4, ALYREF, AMACR, AMBP, AMBRA1, AMD1, AMDHD1, AMDHD2, AMER3, AMFR, AMH, AMIGO1, AMIGO2, AMMECR1, AMMECR1L, AMN, AMN1, AMN1-AS1, AMOT, AMOTL1, AMOTL2,
AMPD2, AMPD3, AMT, AMY2B, AMZ1, AMZ2, ANAPC1, ANAPC10, ANAPC11, ANAPC13, ANAPC15, ANAPC16, ANAPC2, ANAPC4, ANAPC5, ANAPC7, ANG, ANGEL1, ANGPT1, ANGPT2, ANGPT4, ANGPTL1, ANGPTL2, ANGPTL4, ANGPTL6,
ANK1, ANK2, ANK3, ANKAR, ANKDD1A, ANKDD1B, ANKFN1, ANKFY1, ANKH, ANKHD1, ANKHD1-EIF4EBP3, ANKIB1, ANKLE1, ANKLE2, ANKMY1, ANKMY2, ANKRA2, ANKRD1, ANKRD10, ANKRD11, ANKRD11-AS2, ANKRD11-AS3, ANKRD12, ANKRD13A, ANKRD13B,
ANKRD13C, ANKRD13C-DT, ANKRD13D, ANKRD16, ANKRD17, ANKRD17-DT, ANKRD18B, ANKRD19P, ANKRD2, ANKRD20A8P, ANKRD22, ANKRD23, ANKRD24, ANKRD26, ANKRD27, ANKRD28, ANKRD33, ANKRD33B, ANKRD33BP1, ANKRD34A, ANKRD34C-AS1, ANKRD36, ANKRD36B, ANKRD36BP2, ANKRD36C,
ANKRD37, ANKRD39, ANKRD40, ANKRD42, ANKRD42-DT, ANKRD44, ANKRD46, ANKRD49, ANKRD50, ANKRD53, ANKRD54, ANKRD55, ANKRD6, ANKRD63, ANKRD65, ANKS1B, ANKS3, ANKS6, ANKZF1, ANLN, ANO1, ANO10, ANO2, ANO3, ANO4,
ANO6, ANO7, ANO8, ANO9, ANOS1, ANP32A, ANP32B, ANP32E, ANPEP, ANTKMT, ANTXR2, ANTXRL, ANXA11, ANXA2, ANXA2R-AS1, ANXA3, ANXA4, ANXA5, ANXA6, ANXA7, ANXA8, ANXA9, AOAH, AOPEP, AP000254.2,
AP000282.1, AP000317.1, AP000345.2, AP000347.2, AP000350.5, AP000424.2, AP000439.3, AP000640.1, AP000692.2, AP000721.2, AP000757.2, AP000769.2, AP000777.2, AP000781.1, AP000785.1, AP000864.1, AP000879.2, AP000892.1, AP000894.3, AP000894.4, AP000911.1, AP000936.1, AP000942.2, AP001007.2, AP001046.1,
AP001062.1, AP001062.2, AP001062.3, AP001094.2, AP001107.2, AP001107.6, AP001160.2, AP001160.3, AP001172.1, AP001172.2, AP001178.1, AP001267.1, AP001267.2, AP001267.4, AP001269.4, AP001363.2, AP001412.1, AP001437.1, AP001453.1, AP001453.2, AP001458.1, AP001476.1, AP001596.1, AP001893.3, AP001922.6,
AP001972.2, AP001972.4, AP002360.2, AP002383.2, AP002433.1, AP002478.2, AP002505.1, AP002815.1, AP003031.1, AP003068.1, AP003071.1, AP003119.1, AP003128.1, AP003174.1, AP003306.2, AP003393.1, AP003396.3, AP003419.2, AP003419.3, AP003469.3, AP003500.1, AP003555.2, AP003559.1, AP003717.1, AP004550.1,
AP004609.1, AP004609.3, AP005137.2, AP005202.1, AP005271.1, AP005329.3, AP006219.1, AP006287.2, AP006333.1, AP006547.1, AP006621.1, AP006621.4, AP006623.1, AP1B1, AP1G1, AP1G2, AP1M1, AP1S1, AP1S2, AP1S3, AP2A1, AP2A2, AP2B1, AP2M1, AP2S1,
AP3B1, AP3B2, AP3D1, AP3M1, AP3M2, AP3S2, AP4B1, AP4B1-AS1, AP4E1, AP4M1, AP4S1, AP5B1, AP5M1, AP5S1, AP5Z1, APAF1, APBA1, APBA2, APBA3, APBB1, APBB1IP, APBB2, APBB3, APC, APC2,
APCDD1, APCDD1L, APCDD1L-DT, APEH, APEX1, APEX2, APH1A, APH1B, API5, APIP, APLF, APLP1, APLP2, APOA1, APOA5, APOB, APOBEC3B, APOBEC3B-AS1, APOBEC3C, APOBEC3D, APOBEC3F, APOBEC3G, APOC1, APOC1P1, APOC3,
APOE, APOL2, APOL3, APOL6, APOLD1, APOLTP, APOM, APOO, APOOL, APP, APP-DT, APPBP2, APPL1, APPL2, APRT, APTR, APTX, AQP1, AQP11, AQP2, AQP3, AQP4, AQP4-AS1, AQP5, AQP5-AS1,
AQP6, AQR, AR, ARAP1, ARAP2, ARAP3, ARB2A, ARC, ARCN1, AREG, AREL1, ARF1, ARF3, ARF4, ARF5, ARFGAP1, ARFGAP2, ARFGAP3, ARFGEF1, ARFGEF1-DT, ARFGEF2, ARFGEF3, ARFIP1, ARFIP2, ARFRP1,
ARG2, ARHGAP1, ARHGAP10, ARHGAP12, ARHGAP15, ARHGAP17, ARHGAP18, ARHGAP20, ARHGAP21, ARHGAP22, ARHGAP23, ARHGAP24, ARHGAP26, ARHGAP27, ARHGAP27P1-BPTFP1-KPNA2P3, ARHGAP28, ARHGAP29, ARHGAP29-AS1, ARHGAP30, ARHGAP31, ARHGAP31-AS1, ARHGAP32, ARHGAP33, ARHGAP4, ARHGAP40,
ARHGAP42, ARHGAP44, ARHGAP45, ARHGAP5, ARHGAP6, ARHGAP8, ARHGAP9, ARHGDIA, ARHGDIB, ARHGDIG, ARHGEF1, ARHGEF10, ARHGEF11, ARHGEF12, ARHGEF16, ARHGEF17, ARHGEF18, ARHGEF19, ARHGEF2, ARHGEF2-AS1, ARHGEF2-AS2, ARHGEF25, ARHGEF26, ARHGEF26-AS1, ARHGEF28,
ARHGEF3, ARHGEF33, ARHGEF37, ARHGEF38, ARHGEF39, ARHGEF4, ARHGEF40, ARHGEF6, ARHGEF7, ARHGEF7-AS2, ARHGEF9, ARID1A, ARID1B, ARID2, ARID3A, ARID3B, ARID4A, ARID4B, ARID5A, ARID5B, ARIH1, ARIH2, ARIH2OS, ARK2N, ARL1,
ARL10, ARL11, ARL13B, ARL14EP, ARL15, ARL16, ARL17B, ARL2BP, ARL3, ARL4A, ARL4C, ARL5A, ARL5B, ARL5C, ARL6, ARL6IP1, ARL6IP4, ARL6IP5, ARL6IP6, ARL8B, ARL9, ARLN, ARMC1, ARMC10, ARMC12,
ARMC2, ARMC3, ARMC5, ARMC6, ARMC7, ARMC8, ARMCX1, ARMCX2, ARMCX3, ARMCX4, ARMCX6, ARMH1, ARMH3, ARMH4, ARNT, ARNT2, ARNT2-DT, ARPC1A, ARPC1B, ARPC2, ARPC4, ARPC4-TTLL3, ARPC5, ARPC5L, ARPIN,
ARPIN-AP3S2, ARPP19, ARRB1, ARRB2, ARRDC1, ARRDC1-AS1, ARRDC2, ARRDC3, ARRDC3-AS1, ARRDC4, ARSA, ARSD, ARSF, ARSG, ARSJ, ARSK, ARSL, ART1, ART5, ARTN, ARV1, ARVCF, ARX, ASAH1, ASAH2B,
ASAP1, ASAP2, ASAP3, ASB1, ASB13, ASB15, ASB16, ASB16-AS1, ASB18, ASB5, ASB6, ASB7, ASB8, ASB9, ASCC1, ASCC2, ASCC3, ASCL2, ASF1A, ASF1B, ASGR1, ASH1L, ASH2L, ASIC1, ASIC2,
ASIC3, ASIC4, ASL, ASMER1, ASNS, ASNSD1, ASPA, ASPG, ASPHD1, ASPHD2, ASPM, ASPNAT, ASPSCR1, ASRGL1, ASS1, ASTE1, ASTILCS, ASTL, ASTN2, ASXL1, ASXL3, ASZ1, ATAD1, ATAD2, ATAD2B,
ATAD3A, ATAD3B, ATAD5, ATAT1, ATE1, ATF1, ATF2, ATF3, ATF4, ATF5, ATF6, ATF6-DT, ATF6B, ATF7, ATF7-NPFF, ATF7IP, ATF7IP2, ATG10, ATG101, ATG12, ATG16L1, ATG16L2, ATG2A, ATG3, ATG4A,
ATG4B, ATG4C, ATG4D, ATG5, ATG7, ATG9A, ATG9B, ATIC, ATL1, ATL2, ATL3, ATM, ATMIN, ATN1, ATOH1, ATOH8, ATOSA, ATOSB, ATP10B, ATP10D, ATP11A, ATP11C, ATP13A1, ATP13A2, ATP13A3,
ATP13A4, ATP1A1, ATP1A1-AS1, ATP1A2, ATP1A3, ATP1B1, ATP1B3, ATP23, ATP2A1, ATP2A1-AS1, ATP2A2, ATP2A3, ATP2B1, ATP2B2, ATP2C1, ATP2C2, ATP4A, ATP5F1A, ATP5F1B, ATP5F1C, ATP5F1D, ATP5F1E, ATP5IF1, ATP5MC1, ATP5MC2,
ATP5ME, ATP5MF, ATP5MF-PTCD1, ATP5MG, ATP5MJ, ATP5PB, ATP5PD, ATP5PF, ATP5PO, ATP6AP1, ATP6AP1-DT, ATP6AP2, ATP6V0A1, ATP6V0A4, ATP6V0B, ATP6V0C, ATP6V0D1, ATP6V0D1-DT, ATP6V0E1, ATP6V0E2, ATP6V0E2-AS1, ATP6V1A, ATP6V1B1, ATP6V1B2, ATP6V1D,
ATP6V1E2, ATP6V1G1, ATP6V1G2, ATP6V1G2-DDX39B, ATP6V1H, ATP7A, ATP7B, ATP8A2, ATP8B1, ATP8B1-AS1, ATP8B2, ATP8B3, ATP8B5P, ATP9A, ATP9B, ATPAF1, ATPAF2, ATPSCKMT, ATR, ATRAID, ATRN, ATRNL1, ATXN1, ATXN10, ATXN1L,
ATXN2, ATXN2-AS, ATXN2L, ATXN3, ATXN7, ATXN7L1, ATXN7L2, ATXN7L3, ATXN8OS, AUH, AUNIP, AUP1, AURKA, AURKAIP1, AURKB, AUTS2, AVEN, AVIL, AVL9, AVP, AVPI1, AVPR1A, AVPR2, AXDND1, AXIN1,
AXIN2, AXL, AZGP1P1, AZGP1P2, AZI2, AZIN1, AZIN2, AZU1, B2M, B3GALNT1, B3GALNT2, B3GALT5, B3GALT5-AS1, B3GALT6, B3GALT9, B3GAT1, B3GAT1-DT, B3GAT2, B3GAT3, B3GLCT, B3GNT2, B3GNT4, B3GNT5, B3GNT8, B4GALNT1,
B4GALNT2, B4GALNT3, B4GALNT4, B4GALT1, B4GALT1-AS1, B4GALT2, B4GALT3, B4GALT4, B4GALT6, B4GALT7, B4GAT1, B4GAT1-DT, B9D1, BAALC, BABAM2, BACC1, BACE1, BACE1-AS, BACE2, BACH2, BAD, BAG1, BAG3, BAG4, BAG5,
BAG6, BAHCC1, BAHD1, BAIAP2, BAIAP2-DT, BAIAP2L1, BAIAP2L2, BAIAP3, BAK1, BAMBI, BANF1, BANF2, BANK1, BANP, BAP1, BARD1, BARHL1, BARX2, BASP1, BATF, BATF2, BATF3, BAX, BAZ1A, BAZ1A-AS1,
BAZ1B, BAZ2A, BAZ2B, BBC3, BBIP1, BBLN, BBOF1, BBOX1, BBS1, BBS10, BBS12, BBS2, BBS4, BBS7, BBS7-DT, BBS9, BBX, BCAM, BCAN, BCAN-AS2, BCAP29, BCAP31, BCAR1, BCAR3, BCAS1,
BCAS2, BCAS3, BCAS4, BCAT1, BCAT2, BCCIP, BCDIN3D, BCDIN3D-AS1, BCKDHA, BCKDHB, BCKDK, BCL10, BCL11A, BCL11B, BCL2, BCL2L1, BCL2L11, BCL2L12, BCL2L13, BCL2L14, BCL2L2, BCL2L2-PABPN1, BCL3, BCL6, BCL6B,
BCL7A, BCL7B, BCL7C, BCL9, BCL9L, BCLAF1, BCO2, BCOR, BCORL1, BCR, BCRP2, BCRP3, BCS1L, BDH1, BDH2, BDKRB1, BDKRB2, BDNF, BDP1, BEAN1, BECN1, BEGAIN, BEND3, BEND4, BEND5,
BEND6, BEST1, BEST3, BEST4, BET1, BEX2, BEX3, BEX5, BFAR, BFSP1, BFSP2-AS1, BGN, BHLHA15, BHLHE22-AS1, BHLHE23, BHLHE40, BHLHE40-AS1, BHLHE41, BICD1, BICD1-AS1, BICD2, BICDL1, BICDL2, BICRA, BICRA-AS2,
BICRAL, BIN1, BIN2, BIN3, BIRC2, BIRC3, BIRC5, BIRC6, BIRC7, BISPR, BIVM, BKGD, BLACAT1, BLCAP, BLK, BLM, BLMH, BLOC1S1, BLOC1S2, BLOC1S4, BLOC1S5, BLOC1S5-TXNDC5, BLOC1S6, BLTP1, BLTP2,
BLTP3A, BLTP3B, BLTP3B-DT, BLVRA, BLVRB, BLZF1, BMAL1, BMAL2, BMERB1, BMF, BMI1, BMP1, BMP2, BMP2K, BMP2K-DT, BMP4, BMP7, BMP8A, BMPER, BMPR1A, BMPR1B, BMPR2, BMS1, BMS1P4, BMS1P4-AGAP5

Factor: TFAP2A (transcription factor AP-2 alpha)
